Organism: Mus musculus
Source: Mouse Genome Informatics, Mammalian Phenotype annotations of single-gene genotypes

Genes whose perturbation gives this phenotype (22):
- Acvr2b (activin receptor IIB): Acvr2b<tm1Enl>/Acvr2b<tm1Enl> PMID:15542835
- Asxl2 (ASXL transcriptional regulator 2): Asxl2<Gt(AQ0356)Wtsi>/Asxl2<Gt(AQ0356)Wtsi> PMID:19270745
- Fgfr1 (fibroblast growth factor receptor 1): Fgfr1<tm2Jrt>/Fgfr1<tm2Jrt> PMID:9694798; Fgfr1<tm1Jrt>/Fgfr1<tm2Jrt> PMID:9694798; Fgfr1<tm4Jrt>/Fgfr1<tm4Jrt> PMID:9694798; 2 more
- Hoxa10 (homeobox A10): Hoxa10<tm1Ipc>/Hoxa10<tm1Ipc> PMID:7667266
- Hoxa11 (homeobox A11): Hoxa11<tm1Ssp>/Hoxa11<tm1Ssp> PMID:7596412
- Hoxc (homeobox C cluster): Hoxc<tm1Nogu>/Hoxc<tm1Nogu> PMID:10753520
- Hoxc8 (homeobox C8): Hoxc8<tm1Phb>/Hoxc8<tm1Phb> PMID:11311170
- Hoxd11 (homeobox D11): Hoxd11<tm1Mrc>/Hoxd11<tm1Mrc> PMID:7596412; Hoxd11<tm2.1Ddu>/Hoxd11<tm2.1Ddu> PMID:9250683; Hoxd11<tm1Ipc>/Hoxd11<tm1Ipc> PMID:7816839
- Hoxd9 (homeobox D9): Hoxd9<tm1Ipc>/Hoxd9<tm1Ipc> PMID:8625797
- Kmt2a (lysine (K)-specific methyltransferase 2A): Kmt2a<tm1Clgr>/Kmt2a<+> PMID:16981007
- Mir196a-2 (microRNA 196a-2): Mir196a-2<tm1.1Wtsi>/Mir196a-2<tm1.1Wtsi> PMID:26283362
- Mir196b (microRNA 196b): Mir196b<tm1.1Wtsi>/Mir196b<tm1.1Wtsi> PMID:26283362
- Ndrg2 (N-myc downstream regulated gene 2): Ndrg2<tm1.1Xzg>/Ndrg2<tm1.1Xzg> PMID:22819676; Ndrg2<tm1.1Xzg>/Ndrg2<+> PMID:22819676
- Pcgf2 (polycomb group ring finger 2): Pcgf2<tm1Hko>/Pcgf2<tm1Hko> PMID:8625838
- Rgsc677: Rgsc677/Rgsc677<+>
- Rgsc756: Rgsc756/Rgsc756<+>
- Rgsc825: Rgsc825/Rgsc825<+>
- Rgsc848: Rgsc848/Rgsc848<+>
- Rgsc906: Rgsc906/Rgsc906<+>
- Rpl38 (ribosomal protein L38): Rpl38<Rbt>/Rpl38<+> PMID:8995757
- Wnt3a (WNT family member 3A): Wnt3a<vt>/Wnt3a<vt> PMID:11335109
- Zbtb16 (zinc finger and BTB domain containing 16): Zbtb16<tm1Ppp>/Zbtb16<tm1Ppp> PMID:10835630; Zbtb16<7t>/Zbtb16<7t> PMID:20338044

Phenotype: sacral vertebral transformation
homeotic transformation of any sacral vertebrae to adopt the fate of another vertebrae
Identifier: MP:0004617
Synonyms: sacral transitional vertebrae
Parent terms: is a vertebral transformation; is a abnormal sacral vertebrae morphology
